spermatogenic failure 33
Mus musculus, Alliance of Genome Resources disease annotations

A spermatogenic failure characterized by multiple morphologic abnormalities of the flagella resulting in immotile spermatozoa and infertility that has material basis in homozygous or compound heterozygous mutation in the WDR66 gene on chromosome 12q24.31.

Identifier: DOID:0111915
Synonyms: CFAP251-RELATED CONDITION; SPGF33
Parent terms: is a autosomal recessive disease; is a spermatogenic failure
Evidence codes: IEA electronic annotation

Associated genes (1):
- Cfap251 (cilia and flagella associated protein 251): implicated via orthology, IEA based on CFAP251 (Hsa)
